GO term: negative regulation of Toll signaling pathway
Species: Rattus norvegicus
Database: Gene Ontology annotations
Description: Any process that stops, prevents, or reduces the frequency, rate or extent of the Tl signaling pathway.
Identifier: GO:0045751
Synonyms: down regulation of Toll signaling pathway; down-regulation of Toll signaling pathway; downregulation of Toll signaling pathway; negative regulation of Tl signaling pathway; negative regulation of Tl signalling pathway
Parent terms: is a regulation of Toll signaling pathway; is a negative regulation of signal transduction
Regulates: negatively regulates Toll signaling pathway
Aspect: biological process
Evidence codes: ISO sequence orthology; ISS sequence or structural similarity

Genes annotated directly (3):
- Sigirr (single Ig and TIR domain containing): involved in, ISS; ISO
- Peli3 (pellino E3 ubiquitin protein ligase family member 3): acts upstream of or within, ISO
- Nlrp12 (NLR family, pyrin domain containing 12): involved in, ISO
